Lung_Sun04_27genes
Homo sapiens, GeneSigDB

Table 1. The top 27 unique genes with highest signal-to-noise ratios

Tissue: Lung
Study organism: Human
Platform: affy_U133A
Source paper: PMID 15579197, Table11

Genes (19):
- ABCA12 (ATP binding cassette subfamily A member 12)
- ATP1B1 (ATPase Na+/K+ transporting subunit beta 1)
- BRIP1 (BRCA1 interacting DNA helicase 1)
- CLK1 (CDC like kinase 1)
- CPOX (coproporphyrinogen oxidase)
- CSAD (cysteine sulfinic acid decarboxylase)
- CYP26A1 (cytochrome P450 family 26 subfamily A member 1)
- EPB41L3 (erythrocyte membrane protein band 4.1 like 3)
- H1-0 (H1.0 linker histone)
- IGFBP3 (insulin like growth factor binding protein 3)
- MAGEA1 (MAGE family member A1)
- MAGEA12 (MAGE family member A12)
- MYC (MYC proto-oncogene, bHLH transcription factor)
- NOTCH2 (notch receptor 2)
- PDCD4 (programmed cell death 4)
- POGZ (pogo transposable element derived with ZNF domain)
- SYCP2 (synaptonemal complex protein 2)
- TAF6L (TATA-box binding protein associated factor 6 like)
- TP53 (tumor protein p53)
